fibroma
Homo sapiens, Harmonizome dataset GeneRIF Biological Term Annotations

Set type: biological term
Association: gene-biological term associations from literature-supported statements describing functions of genes
Measurement: association by literature curation

Genes (17):
IL1B, APC, FOXL2, SOX9, CD34, TGFB1, PDGFB, DEFB1, HMMR, CD99, CTNNB1, GRM1, CD44, GNAS, COL1A1, MDM2, COL12A1
